GO term: thigmotropism
Species: Arabidopsis thaliana
Database: Gene Ontology annotations
Description: The movement of an organism, or part of an organism, such as leaves or tendrils, in response to a touch stimulus, usually toward or away from it.
Identifier: GO:0009652
Parent terms: is a tropism; is a response to mechanical stimulus
Aspect: biological process
Evidence codes: IBA biological aspect of ancestor; IEA electronic annotation; IEP expression pattern; IMP mutant phenotype

Genes annotated directly (5):
- EB1a (microtubule end binding protein EB1A): acts upstream of or within, IMP PMID:18281505 | involved in, IBA; IEA
- EB1B (end binding protein 1B): acts upstream of or within, IMP PMID:18281505 | involved in, IBA; IEA
- EB1C (end binding protein 1C): acts upstream of or within, IMP PMID:18281505 | involved in, IBA; IEA
- TCH3 (Calcium-binding EF hand family protein): acts upstream of or within, IEP PMID:8564305
- VIP1 (VIRE2-interacting protein 1): acts upstream of or within, IMP PMID:27208231
